# tick infestation

Organism: Homo sapiens
Source: Rat Genome Database disease ontology annotations
Evidence codes: ISO sequence orthology

A parasitic ectoparasitic infectious disease that involves parasitic infestation of blood feeding ticks of the families Ixodidae and Argasidae on animals and humans. Ticks are vectors of a number diseases, including Lyme disease, Q fever, Colorado tick fever, tularemia, tick-borne relapsing fever, babesiosis, ehrlichiosis and tick-borne meningoencephalitis, as well as anaplasmosis in cattle and canine jaundice.

Genes annotated directly (1):
- IL1A (interleukin 1 alpha): ISO PMID:7835923

Identifier: DOID:4109
Synonyms: tick infestations
Parent terms: is a parasitic ectoparasitic infectious disease
